Organism: Homo sapiens
Source: DisGeNET, all sources
Class: Disease or Syndrome

Score below 0.1, mostly text-mined (39):
- ANGPT2 (angiopoietin 2)
- CTNNB1 (catenin beta 1)
- AFP (alpha fetoprotein)
- ANGPT1 (angiopoietin 1)
- APC (APC regulator of Wnt signaling pathway)
- HNF1A (HNF1 homeobox A)
- TP53 (tumor protein p53)
- ABCC3 (ATP binding cassette subfamily C member 3)
- AR (androgen receptor)
- VPS51 (VPS51 subunit of GARP complex)
- CD34 (CD34 molecule)
- SLC26A3 (solute carrier family 26 member 3)
- EEF1B2P2 (eukaryotic translation elongation factor 1 beta 2 pseudogene 2)
- GLUL (glutamate-ammonia ligase)
- GPT (glutamic--pyruvic transaminase)
- MDM2 (MDM2 proto-oncogene)
- MST1 (macrophage stimulating 1)
- NTS (neurotensin)
- SLC10A1 (solute carrier family 10 member 1)
- SPTB (spectrin beta, erythrocytic)
- SPTBN2 (spectrin beta, non-erythrocytic 2)
- TEK (TEK receptor tyrosine kinase)
- TM7SF2 (transmembrane 7 superfamily member 2)
- SETD1A (SET domain containing 1A, histone lysine methyltransferase)
- SLCO1B1 (solute carrier organic anion transporter family member 1B1)
- BHLHE22 (basic helix-loop-helix family member e22)
- FLVCR1 (FLVCR choline and heme transporter 1)
- SETD2 (SET domain containing 2, histone lysine methyltransferase)
- AZIN2 (antizyme inhibitor 2)
- HCA1 (Hypercalciuria, absorptive, 1)
- GADL1 (GAD like acidic amino acid decarboxylase 1)
- MIR17 (microRNA 17)
- MIR18A (microRNA 18a)
- MIR21 (microRNA 21)
- MIR210 (microRNA 210)
- MIR222 (microRNA 222)
- MIR224 (microRNA 224)
- MIR34A (microRNA 34a)
- HYCC1 (hyccin PI4KA lipid kinase complex subunit 1)

Disease: Focal nodular hyperplasia of liver
UMLS: C0700636
